# nasal ciliary artery

Organism: Danio rerio
Source: Alliance of Genome Resources curated wild-type expression
Aspect: zebrafish anatomy

Artery that branches off the cranial division of the internal carotid artery.  It bifurcates near the eye.

Genes expressed here (2):
- rprma (reprimo, TP53 dependent G2 arrest mediator candidate a): (Hatching:Long-pec, RNA in situ) PMID:28562620
- rprmb (reprimo, TP53 dependent G2 arrest mediator candidate b): (Hatching:Long-pec, RNA in situ) PMID:28562620

Identifier: ZFA:0005053
Synonyms: NCA
Parent terms: is a artery
